Disease: Laron syndrome
Species: Mus musculus
Database: Alliance of Genome Resources disease annotations
Description: A syndrome characterized by marked short stature with normal or high serum growth hormone and low serum insulin-like growth factor-1 levels that has material basis in homozygous or compound heterozygous mutation in GHR on chromosome 5p13-p12.
Identifier: DOID:9521
Synonyms: GROWTH HORMONE INSENSITIVITY SYNDROME; growth hormone receptor defect; Growth Hormone Receptor Deficiency; Laron Dwarfism; Laron Type Dwarfism I; Laron-type isolated somatotropin defect
Parent terms: is a autosomal recessive disease; is a syndrome; is a Dwarfism
Evidence codes: IEA electronic annotation; TAS traceable author statement

Associated genes (2):
- Ghr (growth hormone receptor): implicated, TAS (Ghr<tm1Arge>) PMID:11133160; TAS (Ghr<tm1Jjk>) PMID:9371826; TAS (Ghr<tm1Jjk>) PMID:19269870 | marker via orthology, IEA based on GHR (Hsa)
- Igf1 (insulin-like growth factor 1): marker via orthology, IEA based on IGF1 (Hsa)
